Organism: Homo sapiens
Source: ChEA3 tissue library, brain
Content: genes co-expressed with the factor in samples of this tissue

Co-expressed genes (300):
CCDC22, AMZ2P2, RPS28, RPL27A, NACA4P, RPS26, RPS21, RPL32, RPL36, RPL38, RPL13A, RPL13, RP11-864N7.2, RP11-621K7.1, AC006386.1, AC012005.1, PRICKLE4, RPS13, RPL12, AC016739.2, GATC, LRRC75A, CTB-63M22.1, COX5A, ZNF90,
EIF3CL, ANP32B, RPS29, RPS19, RPL35A, SNRPF, RPS23, RPL24, POLR2E, LSM4, RPLP0P2, RPS6, RPS8, RPL17-C18orf32, FAM110A, RPL14, RPL23, RP11-36C20.1, RP11-290O12.1, RPSA, RPL22, RPL37A, RPS17, RPL10A, NACA,
RPL36A-HNRNPH2, HINT1, RPS10, AC079834.1, RPL36A, ATP5F1AP2, RNASEK-C17orf49, RAD9A, RANBP1, RPL11, RPL27, PCBP2, TMA7, UBA52, RPL28, RPL17, RPS2, TIMM8B, AC090498.1, BTF3, RP11-314A20.1, RPS12, EIF5AL1, AC010970.2, RPS20,
RPL10, ATP5F1E, METRN, SNF8, RPS16, FAU, RPS12P5, TKT, YIPF2, CIMIP2A, RPL36AL, RPL35, RPS4X, MXD3, NOL7, SERF2, CENPV, RP11-452G18.2, RPL23A, ATP5MG, AC018738.2, RPLP2, RPL6, CTD-2248H3.1, CNPY2,
RP11-298E10.1, HNRNPD, PIGL, ID3, NDUFAB1, RPL31, RPL37, AC107983.4, ATP5MC3, RPL18, RP11-254G11.1, RP11-1437A8.2, IGHJ1P, AC005042.1, AC006499.9, AC008622.1, AC010518.2, AC011380.1, AC012363.1, AC016734.1, AC022210.1, AC026449.1, AC055866.1, AC063956.1, AC063956.2,
AC069499.1, AC073130.2, AC098784.1, AC104581.1, AC105009.1, AL135842.1, AL138751.1, AL158839.1, AL162426.1, AL356135.1, AP001888.1, CH17-184J24.5, CR759815.1, CR847794.1, CT476828.15, CT476828.7, CT476828.8, GU182339.12, GU182339.6, GU182343.5, GU182347.12, GU182352.6, GU182354.3, GU182354.5, GU182358.3,
IGHD1-1, IGHD1-14, IGHD1-20, IGHD1-26, IGHD1-7, IGHD1OR15-1A, IGHD1OR15-1B, IGHD2-15, IGHD2-2, IGHD2-21, IGHD2-8, IGHD3-16, IGHD3-22, IGHD3-3, IGHD3-9, IGHD4-11, IGHD4-17, IGHD4-23, IGHD4-4, IGHD4OR15-4A, IGHD4OR15-4B, IGHD5-12, IGHD5-18, IGHD5-24, IGHD5-5,
IGHD5OR15-5A, IGHD5OR15-5B, IGHD6-13, IGHD6-19, IGHD6-25, IGHD6-6, IGHD7-27, IGHVIII-22-2, MICG, NMTRS-TGA3-1, RP1-66C13.2, RP11-145M9.2, RP11-157B13.10, RP11-324E6.8, RP11-467N20.8, RP4-655C5.7, RP6-166C19.18, RP6-166C19.23, TEX28P1, TEX28P2, TRBD1, TRDD1, TRDD2, TRDD3, USP9YP24,
VN1R105P, WI2-1043J20.1, XXBAC-BCX105G6.11, ZNF736P12Y, GU182353.5, GU182355.5, IGLV3-30, RP11-564H18.1, IGHD2OR15-2A, IGHD2OR15-2B, AC003958.6, ELOCP12, ELOCP6, GU182360.3, RP11-395E19.5, RP5-1021I20.7, RP11-586K12.7, KRT18P53, AL049872.1, REXO1L9P, AC018902.1, TSPY18P, TSPY19P, TSPY16P, AC007322.5,
CH17-184J24.3, CH17-184J24.4, CH17-220P3.1, CH17-220P3.2, CH17-220P3.3, RP11-453N3.7, CTD-3216D2.4, RP11-147B8.3, IGKV2-36, ELOCP35, IGLJ4, TRBJ2-1, RP11-468N14.3, MTND1P1, RP11-163I18.2, RP11-651H2.1, TSPY21P, RP11-552E4.4, RP11-434J24.3, IGHVII-67-1, AC078974.2, AC009121.1, AC010518.3, RP6-166C19.17, RP6-166C19.20,
IGHVIII-26-1, LL22NC03-102D1.16, IGHVIII-67-3, ZYXP1, IGHV1-14, IGHV3-65, RP11-790L1.3, MTND2P3, LCE3B, IGHVII-65-1, HSFY7P, HSFY8P, RP11-373F14.1, IGHJ2P, RP11-56L13.6, IGHV1-68, RP11-736K12.1, RP11-443C10.3, RFPL4AP7, RP11-467N20.11, IGKV2-4, RP11-726G23.6, RP11-539E17.3, CTD-2526L21.2, RP11-413N13.1,
RP11-390C19.1, KRTAP9-10P, RP11-429G17.2, RP11-408E5.8, IGKV2D-36, IGHV1OR16-2, ZNF736P4Y, PRR20FP, HSFY6P, RP4-655L22.5, RP11-417P24.1, CT47A6, CT476828.1, CT476828.10, CT476828.12, CT476828.13, CT476828.14, CT476828.16, CT476828.17, CT476828.18, CT476828.19, CT476828.2, CT476828.23, CT476828.24, CT476828.25

Transcription factor: FOXP3 (forkhead box P3)
